# cellular response to progesterone stimulus

Organism: Sus scrofa
Source: Gene Ontology annotations
Aspect: biological process
Evidence codes: IEA electronic annotation

Any process that results in a change in state or activity of a cell (in terms of movement, secretion, enzyme production, gene expression, etc.) as a result of a progesterone stimulus.

Genes annotated directly (1):
- VPS54 (VPS54 subunit of GARP complex): involved in, IEA

Identifier: GO:0071393
Parent terms: is a response to progesterone; is a cellular response to steroid hormone stimulus; is a cellular response to ketone
